GO term: cellular response to glucose stimulus
Species: Macaca mulatta
Database: Gene Ontology annotations
Description: Any process that results in a change in state or activity of a cell (in terms of movement, secretion, enzyme production, gene expression, etc.) as a result of a glucose stimulus.
Identifier: GO:0071333
Parent terms: is a intracellular glucose homeostasis; is a response to glucose; is a cellular response to hexose stimulus
Child terms with annotated genes: glucose mediated signaling pathway (3); insulin secretion involved in cellular response to glucose stimulus (7)
Aspect: biological process
Evidence codes: IBA biological aspect of ancestor; IEA electronic annotation; ISS sequence or structural similarity

Genes annotated directly (5):
- GAS6 (growth arrest specific 6): involved in, ISS
- GPER1 (G protein-coupled estrogen receptor 1): involved in, IEA; ISS
- IGF1R (insulin like growth factor 1 receptor): involved in, IBA
- PCK1 (phosphoenolpyruvate carboxykinase 1): involved in, IBA; IEA
- PCK2 (phosphoenolpyruvate carboxykinase 2, mitochondrial): involved in, IBA

Genes annotated directly: involved in, IEA (17):
AGER, KCNB1, ERN1, SOX4, PRKAA2, RPTOR, SLC39A14, CYP7A1, RACK1, TRA2B, USF1, UCP2, OGT, KAT5, SLC12A7, PRKACA, PRKAA1

Further genes annotated to more specific terms (7):
- RAB11B (RAB11B, member RAS oncogene family)
- FSHB (follicle stimulating hormone subunit beta)
- MLXIPL (MLX interacting protein like)
- FSHR (follicle stimulating hormone receptor)
- PTPRN2 (protein tyrosine phosphatase receptor type N2)
- PTPRN (protein tyrosine phosphatase receptor type N)
- RAB11FIP2 (RAB11 family interacting protein 2)
